# PMC5364060-NIHMS808256-supplement-supp table1.xlsx-ST1b-G2M Pathways Up - Genes-Myc Targets V1

Organism: Homo sapiens
Source: Enrichr library Rummagene signatures
Set type: gene sets mined from supplementary tables of open-access papers
Resource: https://rummagene.com/

Labelled up (64):
BUB3 CAD CANX CCNA2 CCT4 CCT5 CDC20 CDK2 CTPS1 DDX18 DDX21 DHX15 EIF4G2 EPRS1 ERH GLO1 GNL3 GSPT1 H2AZ1 HSPD1 IARS1 KPNA2 KPNB1 MAD2L1 MCM2
MCM5 MCM6 MCM7 MRPL9 NCBP1 NCBP2 NCBP2L NOLC1 NPM1 PABPC1 PABPC3 PABPC4 PCNA PRDX3 PSMC6 PSMD1 PTGES3 RAD23B RFC4 RRM1 RSL1D1 SERBP1 SF3A1 SF3B3 SMARCC1
SNRPB2 SYNCRIP TARDBP TCP1 TFDP1 TFDP3 TYMS UBA2 UBE2E1 UBE2L3 UBE2L5 XPOT XRCC6 YWHAQ

Study: PMC5364060
